Organism: Mus musculus
Source: Mouse Genome Informatics, Mammalian Phenotype annotations of single-gene genotypes

Genes whose perturbation gives this phenotype (6):
- Cald1 (caldesmon 1): Cald1<tm1Chac>/Cald1<+> PMID:23986516
- Cavin1 (caveolae associated 1): Cavin1<tm1Pfp>/Cavin1<tm1Pfp> PMID:22643325
- Htr3a (5-hydroxytryptamine (serotonin) receptor 3A): Htr3a<tm1Ckn>/Htr3a<tm1Ckn> PMID:15201326
- Myocd (myocardin): Myocd<em1Blk>/Myocd<tm1.1Msp> PMID:31513549
- Slc3a1 (solute carrier family 3, member 1): Slc3a1<tm1Jat>/Slc3a1<tm1Jat> PMID:19484501
- Trp63 (transformation related protein 63): Trp63<tm2Brd>/Trp63<tm2Brd> PMID:17079275

Phenotype: abnormal urinary bladder detrusor smooth muscle morphology
any structural anomaly of the bundles of smooth muscle fibers forming the muscular wall of the urinary bladder, which are arranged in a longitudinal and a circular layer and, on contraction, serve to expel urine
Identifier: MP:0011774
Synonyms: abnormal detrusor muscle morphology; abnormal detrusor urinae morphology; abnormal musculus detrusor vesicae; abnormal urinary bladder smooth muscle morphology
Parent terms: is a abnormal urinary bladder morphology; is a abnormal smooth muscle morphology
